Fam151b
Mus musculus, miEAA, miRTarBase mature

microRNAs (3):
- mmu-miR-344e-3p
- mmu-miR-410-3p
- mmu-miR-344d-3p
